# blood vessel endothelial cell differentiation

Organism: Rattus norvegicus
Source: Gene Ontology annotations
Aspect: biological process
Evidence codes: ISO sequence orthology

The process in which a relatively unspecialized cell acquires specialized features of a blood vessel endothelial cell, a thin flattened cell that lines the inside surfaces of blood vessels.

Genes annotated directly (2):
- Ccm2 (CCM2 scaffold protein): acts upstream of or within, ISO
- Lipa (lipase A, lysosomal acid type): acts upstream of or within, ISO

Further genes annotated to more specific terms (8):
Dll1, Flvcr2, Hey1, Hey2, Notch1, Rbpj, Sptbn4, Tmem100

Identifier: GO:0060837
Parent terms: is a endothelial cell differentiation; part of blood vessel development
Child terms with annotated genes: arterial endothelial cell differentiation (6); venous endothelial cell differentiation (1); blood vessel endothelial cell fate commitment (4)
